Gene list: Hereditary hemorrhagic telangiectasia
Species: Homo sapiens
Database: Enrichr library Rare Diseases AutoRIF ARCHS4 Predictions
Set type: genes associated with a disease
Resource: https://amp.pharm.mssm.edu/geneshot/

Genes (200):
COL4A2, PLXND1, GNAI2, OSMR, MOGS, FLNA, JCAD, NFE2L1, SERPINH1, FLNB, ZC3H7B, SURF4, PNPLA6, DAB2, ACVRL1, RRBP1, GALNT10, PALM2AKAP2, TGOLN2, ITGB1, MXRA8, SEC61A1, TAOK2, GNG12, HEG1,
TNS2, CTNND1, PIEZO1, TGFBR2, CNOT12, THBS1, ARHGAP31, COL16A1, CD93, MCAM, RAB11FIP5, TMBIM1, INF2, GALNT2, C1R, FSTL1, AFAP1, LRRC32, GPR107, ATP2B4, BCAR1, CD151, SLC39A7, FRMD6, LASP1,
SELENON, IL6ST, BOK, CRTAP, ENG, FURIN, ZDHHC5, MPRIP, TNS3, ABL1, APLP2, LAMB2, SHC1, MYOF, MGAT1, EFEMP1, LAMP1, WDR1, TRIO, NOMO1, CAPN2, COL18A1, IGF2R, SASH1, IL13RA1,
PICALM, CALD1, COL6A1, COL6A2, KIF13A, MYO1C, AHNAK, DDR2, NEK7, ADAM9, MYH9, LAMB1, ACTN4, CDC42BPB, MMP14, TNS1, PTPRB, MGAT4B, PDGFRB, MRC2, PXDC1, EFEMP2, MAPKAPK2, LATS2, ANO6,
COL12A1, SDF4, MICAL2, ADGRA2, ISY1-RAB43, SNX33, RRAS, SNX9, FLII, TRAM2, BCL9L, ACTN1, SPSB1, KIRREL1, NCOR2, LTBP2, LOXL2, LAMA4, SKI, ARHGEF17, TLN1, NID1, BMP1, PXDN, EPAS1,
HTRA1, NOTCH2, MYL9, P4HB, TSPAN9, TFE3, POFUT2, AKT1, TMEM127, HDLBP, NIBAN2, EMILIN1, NUCB1, COL5A2, SLC12A4, LRP10, ERF, IGFBP4, ATRN, CKAP4, EHD2, SMTN, CAVIN1, KIF1C, PLOD1,
COL5A1, SPTBN1, TRIP12, CRIM1, DOCK6, PVR, SH3PXD2B, TBC1D2B, ITGB5, PARVA, INPPL1, SPARC, GANAB, LAMC1, TMEM63B, CTNNA1, IGFBP7, ITGAV, FNDC3B, ABCC1, ARHGEF11, TIMP2, SUPT6H, CDH5, KANK2,
ECE1, NTN4, MINK1, SLC4A2, GNS, FBN1, ANKRD52, CHPF2, ZSWIM8, EVC, HSPG2, LMNA, NDST1, EXT1, FN1, SH3PXD2A, CDC50A, FKBP10, PLXNB2, CLIC4, TPM4, LRP1, GASK1B, H6PD, FOSL2
